Eye Injuries
Rattus norvegicus, Rat Genome Database disease ontology annotations

Damage or trauma inflicted to the eye by external means. The concept includes both surface injuries and intraocular injuries.

Identifier: DOID:9006447
Synonyms: Eye Injury
Parent terms: is a eye disease; is a Facial Injuries
Child terms with annotated genes: Eye Burns (3); Penetrating Eye Injuries (3); Corneal Injuries (3)
Evidence codes: IEP expression pattern; ISO sequence orthology

Genes annotated directly (5):
- Mir183 (microRNA 183): ISO from CTD PMID:27208084
- Mir182 (microRNA 182): ISO from CTD PMID:27208084
- Pparg (peroxisome proliferator-activated receptor gamma): treatment, ISO PMID:18658087
- Mir96 (microRNA 96): ISO from CTD PMID:27208084
- Fgf2 (fibroblast growth factor 2): IEP PMID:15273655; ISO PMID:15273655

Further genes annotated to more specific terms (7):
Ifng, Il10, Tp63, Neo1, Rgma, Il1b, Aldh3a1
